Disease: gastrointestinal carcinoma
Species: Rattus norvegicus
Database: Rat Genome Database disease ontology annotations
Description: A gastrointestinal system cancer that has material basis in epithelial cells.
Identifier: DOID:0050922
Synonyms: digestive system carcinoma
Parent terms: is a carcinoma; is a gastrointestinal system cancer
Evidence codes: ISO sequence orthology

Genes annotated directly (4):
- Eln (elastin): ISO from ClinVar PMID:25741868
- Grb7 (growth factor receptor bound protein 7): ISO PMID:16849520
- Nod2 (nucleotide-binding oligomerization domain containing 2): ISO PMID:20230816
- Stk11 (serine/threonine kinase 11): ISO from ClinVar PMID:19892943
